# response to mercury ion

Organism: Homo sapiens
Source: miEAA, miRPathDB GO Biological process mature

microRNAs (2):
- hsa-miR-376c-3p
- hsa-miR-652-3p
